# Trophoblastic Neoplasms

Organism: Homo sapiens
Source: DisGeNET, all sources
Class: Neoplastic Process

Score below 0.1, mostly text-mined (22):
- LGALS1 (galectin 1)
- TP53 (tumor protein p53)
- CD274 (CD274 molecule)
- EGF (epidermal growth factor)
- GH2 (growth hormone 2)
- HSD3B1 (hydroxy-delta-5-steroid dehydrogenase, 3 beta- and steroid delta-isomerase 1)
- HSPB1 (heat shock protein family B (small) member 1)
- HSPB2 (heat shock protein family B (small) member 2)
- IDO1 (indoleamine 2,3-dioxygenase 1)
- INHA (inhibin subunit alpha)
- KRT7 (keratin 7)
- CITED1 (Cbp/p300 interacting transactivator with ED-rich tail 1)
- PDCD1 (programmed cell death 1)
- RASA1 (RAS p21 protein activator 1)
- RASA2 (RAS p21 protein activator 2)
- SALL1 (spalt like transcription factor 1)
- CCL2 (C-C motif chemokine ligand 2)
- TNF (tumor necrosis factor)
- VIM (vimentin)
- HSPB3 (heat shock protein family B (small) member 3)
- DKK1 (dickkopf Wnt signaling pathway inhibitor 1)
- GAL (galanin and GMAP prepropeptide)

UMLS: C0041182
